# MYOD1 (myogenic differentiation 1) (part 1 of 9)

Organism: Homo sapiens
Source: GTRD 20.06
Method: at least one ChIP-seq meta-cluster of the factor in the promoter, -1000 to +100 bp from the transcription start site

Bound genes (23531):
5S_rRNA, 7SK, A1BG, A1BG-AS1, A1CF, A2M, A2M-AS1, A3GALT2, AAAS, AACS, AACSP1, AADAT, AAGAB, AAK1, AAMDC, AAMP, AANAT, AAR2, AARD, AARS1, AARS2, AARSD1, AASDH, AASDHPPT, AASS,
AATBC, AATF, ABALON, ABAT, ABCA1, ABCA11P, ABCA13, ABCA15P, ABCA17P, ABCA2, ABCA3, ABCA4, ABCA5, ABCA7, ABCA8, ABCB10, ABCB6, ABCB8, ABCB9, ABCC1, ABCC10, ABCC12, ABCC13, ABCC2, ABCC3,
ABCC4, ABCC5, ABCC5-AS1, ABCC8, ABCC9, ABCD2, ABCD3, ABCD4, ABCE1, ABCE1P1, ABCF1, ABCF2, ABCF3, ABCG1, ABCG2, ABCG4, ABHD1, ABHD10, ABHD11, ABHD12, ABHD12B, ABHD13, ABHD14A, ABHD14A-ACY1, ABHD14B,
ABHD15, ABHD16A, ABHD17A, ABHD17B, ABHD17C, ABHD18, ABHD2, ABHD3, ABHD4, ABHD5, ABHD8, ABI1, ABI2, ABI3, ABI3BP, ABITRAM, ABL1, ABL2, ABLIM1, ABLIM2, ABLIM3, ABR, ABRA, ABRACL, ABRAXAS1,
ABRAXAS1P1, ABRAXAS2, ABT1, ABTB2, ABTB3, AC000035.1, AC000067.1, AC000120.1, AC000403.1, AC001226.1, AC002094.4, AC002101.1, AC002128.2, AC002310.2, AC002368.1, AC002401.1, AC002456.1, AC002470.1, AC002480.2, AC002511.1, AC003035.2, AC003092.1, AC003101.2, AC003102.1, AC003965.2,
AC003988.1, AC003991.1, AC004069.1, AC004156.1, AC004160.1, AC004223.2, AC004233.2, AC004233.3, AC004241.2, AC004257.1, AC004461.2, AC004471.1, AC004477.3, AC004522.3, AC004597.1, AC004637.1, AC004691.1, AC004754.1, AC004771.3, AC004771.4, AC004803.1, AC004817.1, AC004817.3, AC004825.2, AC004839.2,
AC004854.2, AC004870.4, AC004875.1, AC004895.1, AC004908.2, AC004917.1, AC004920.1, AC004943.1, AC005005.3, AC005008.2, AC005013.1, AC005014.2, AC005019.2, AC005034.5, AC005041.3, AC005046.1, AC005154.3, AC005224.1, AC005225.3, AC005229.4, AC005288.1, AC005304.1, AC005323.2, AC005324.5, AC005329.2,
AC005332.1, AC005332.4, AC005342.1, AC005342.2, AC005355.1, AC005387.2, AC005392.1, AC005392.3, AC005393.1, AC005410.2, AC005486.1, AC005520.5, AC005523.1, AC005537.1, AC005540.1, AC005562.1, AC005597.1, AC005614.1, AC005625.1, AC005632.3, AC005696.1, AC005736.2, AC005740.4, AC005746.2, AC005757.1,
AC005759.1, AC005779.2, AC005785.1, AC005786.2, AC005828.4, AC005828.5, AC005837.4, AC005841.1, AC005845.1, AC005856.1, AC005899.5, AC005901.1, AC005906.2, AC005912.2, AC005920.1, AC005972.1, AC005972.3, AC006017.1, AC006058.3, AC006064.1, AC006065.3, AC006065.4, AC006111.1, AC006115.1, AC006116.7,
AC006116.9, AC006141.1, AC006150.1, AC006157.1, AC006159.2, AC006205.1, AC006213.2, AC006238.1, AC006299.1, AC006369.2, AC006435.1, AC006441.3, AC006449.2, AC006449.6, AC006450.2, AC006460.1, AC006482.1, AC006483.2, AC006504.7, AC006547.2, AC006566.1, AC006581.1, AC006987.3, AC007014.2, AC007029.1,
AC007036.1, AC007036.3, AC007100.1, AC007159.1, AC007228.1, AC007249.1, AC007250.1, AC007314.1, AC007326.2, AC007349.1, AC007375.3, AC007378.1, AC007405.2, AC007405.3, AC007423.1, AC007493.2, AC007563.2, AC007566.1, AC007601.2, AC007637.1, AC007656.2, AC007663.3, AC007663.4, AC007686.2, AC007686.3,
AC007728.3, AC007731.3, AC007787.1, AC007834.1, AC007849.1, AC007881.3, AC007907.1, AC007950.2, AC007952.6, AC007953.1, AC008035.1, AC008060.2, AC008060.4, AC008063.2, AC008080.3, AC008115.3, AC008403.3, AC008406.3, AC008438.2, AC008443.3, AC008443.4, AC008494.3, AC008543.3, AC008543.5, AC008567.2,
AC008572.1, AC008592.2, AC008608.2, AC008622.2, AC008632.1, AC008641.1, AC008663.3, AC008667.4, AC008676.1, AC008686.1, AC008731.1, AC008734.2, AC008735.2, AC008738.1, AC008738.6, AC008763.1, AC008764.2, AC008764.6, AC008764.7, AC008805.2, AC008808.1, AC008808.2, AC008840.1, AC008870.1, AC008870.2,
AC008870.3, AC008875.1, AC008895.1, AC008897.2, AC008897.3, AC008914.1, AC008940.1, AC008982.2, AC008991.1, AC009041.1, AC009053.2, AC009061.1, AC009063.1, AC009063.3, AC009065.7, AC009086.2, AC009093.2, AC009093.4, AC009093.6, AC009097.3, AC009118.2, AC009126.1, AC009133.2, AC009133.4, AC009154.2,
AC009159.1, AC009163.4, AC009163.6, AC009163.7, AC009229.3, AC009242.1, AC009262.1, AC009271.1, AC009283.1, AC009309.1, AC009318.4, AC009403.2, AC009432.1, AC009486.1, AC009495.3, AC009498.1, AC009511.1, AC009522.1, AC009542.1, AC009560.1, AC009570.1, AC009656.1, AC009686.2, AC009716.1, AC009720.1,
AC009806.1, AC009812.1, AC009812.3, AC009955.4, AC009961.1, AC009974.1, AC009975.2, AC009988.1, AC010082.1, AC010105.1, AC010139.1, AC010163.1, AC010198.1, AC010201.1, AC010205.1, AC010247.2, AC010271.2, AC010280.1, AC010319.3, AC010319.5, AC010320.3, AC010325.2, AC010327.5, AC010333.1, AC010333.3,
AC010335.1, AC010336.1, AC010336.2, AC010336.3, AC010422.2, AC010451.1, AC010463.3, AC010487.3, AC010504.1, AC010525.1, AC010531.7, AC010542.4, AC010632.1, AC010654.1, AC010729.2, AC010735.2, AC010745.4, AC010761.2, AC010761.5, AC010761.6, AC010768.2, AC010883.1, AC010907.2, AC010913.1, AC010969.1,
AC010969.2, AC010976.1, AC010980.1, AC010997.2, AC010997.3, AC010997.5, AC011120.1, AC011257.1, AC011374.1, AC011445.2, AC011455.1, AC011456.1, AC011461.1, AC011466.1, AC011468.5, AC011477.2, AC011481.1, AC011491.3, AC011495.3, AC011498.1, AC011498.2, AC011500.3, AC011503.2, AC011518.1, AC011586.1,
AC011595.2, AC011601.1, AC011726.2, AC011731.1, AC011753.2, AC011815.1, AC011815.2, AC011840.3, AC011840.4, AC012065.1, AC012150.1, AC012291.2, AC012306.2, AC012307.1, AC012313.7, AC012313.9, AC012358.3, AC012368.1, AC012442.2, AC012456.2, AC012462.2, AC012485.1, AC012506.3, AC012508.1, AC012508.2,
AC012531.1, AC012557.1, AC012574.1, AC012615.1, AC012615.4, AC012615.5, AC012645.4, AC012668.2, AC012676.3, AC013394.1, AC013436.1, AC013480.1, AC013549.3, AC013565.3, AC013714.1, AC013762.1, AC015522.1, AC015563.2, AC015688.6, AC015712.1, AC015712.4, AC015712.7, AC015726.2, AC015795.1, AC015802.4,
AC015802.5, AC015813.1, AC015813.4, AC015849.2, AC015871.4, AC015878.2, AC015909.3, AC015912.3, AC015967.1, AC015977.2, AC015987.1, AC016027.1, AC016027.3, AC016257.1, AC016396.1, AC016405.1, AC016405.2, AC016526.4, AC016542.1, AC016556.1, AC016700.3, AC016717.2, AC016722.1, AC016737.1, AC016738.1,
AC016773.1, AC016831.1, AC016831.6, AC016876.3, AC016885.2, AC016933.1, AC017083.1, AC017100.1, AC017104.1, AC017104.3, AC017116.1, AC018358.1, AC018521.3, AC018521.6, AC018552.3, AC018616.1, AC018648.1, AC018653.1, AC018653.3, AC018730.1, AC018761.2, AC018761.4, AC018766.1, AC018926.2, AC019118.2,
AC019131.1, AC019209.1, AC019254.1, AC019254.2, AC019257.2, AC019294.3, AC020558.1, AC020558.2, AC020611.2, AC020656.1, AC020656.2, AC020658.2, AC020658.4, AC020658.5, AC020659.2, AC020765.2, AC020907.4, AC020910.5, AC020922.4, AC020934.2, AC020978.4, AC020978.5, AC021016.2, AC021016.3, AC021087.4,
AC021188.1, AC021242.3, AC021483.1, AC021491.1, AC021549.1, AC021594.2, AC022001.2, AC022001.3, AC022007.1, AC022031.1, AC022034.4, AC022035.1, AC022098.2, AC022098.4, AC022113.1, AC022146.2, AC022154.1, AC022182.1, AC022201.2, AC022364.1, AC022367.1, AC022382.1, AC022395.1, AC022509.3, AC022509.4,
AC022558.3, AC022596.2, AC022613.2, AC022706.1, AC022726.2, AC022730.3, AC022778.1, AC022784.3, AC022784.6, AC022916.1, AC022916.4, AC022929.2, AC022973.4, AC023034.2, AC023051.1, AC023302.1, AC023310.4, AC023347.1, AC023389.1, AC023403.1, AC023509.3, AC023790.2, AC023825.2, AC023830.2, AC023946.1,
AC024060.1, AC024267.6, AC024575.1, AC024610.2, AC024681.2, AC024909.1, AC025031.4, AC025165.5, AC025257.1, AC025259.1, AC025262.1, AC025280.2, AC025283.2, AC025287.2, AC025370.1, AC025423.1, AC025437.3, AC025437.4, AC025437.5, AC025442.1, AC025539.1, AC025575.1, AC025576.1, AC025580.3, AC025754.1,
AC025766.1, AC025947.1, AC026124.2, AC026191.1, AC026202.2, AC026202.3, AC026355.2, AC026401.1, AC026401.3, AC026458.2, AC026461.3, AC026469.1, AC026470.2, AC026471.1, AC026471.3, AC026691.1, AC026726.1, AC026770.1, AC026803.2, AC026954.3, AC027031.2, AC027088.2, AC027277.2, AC027290.1, AC027307.1,
AC027307.3, AC027348.1, AC027449.1, AC027451.1, AC027514.2, AC027601.3, AC027644.3, AC027682.6, AC027698.1, AC027801.3, AC027804.1, AC034102.3, AC034102.6, AC034102.7, AC034187.1, AC034234.1, AC037486.1, AC040914.1, AC040934.1, AC044839.2, AC044849.1, AC046195.2, AC048341.2, AC048387.1, AC051619.6,
AC051619.7, AC051619.8, AC051649.1, AC053503.5, AC055716.3, AC055720.1, AC055811.3, AC060765.1, AC061961.1, AC062015.1, AC063962.1, AC063965.1, AC064799.2, AC064801.1, AC064805.1, AC064807.2, AC064807.3, AC064836.3, AC064852.1, AC064853.1, AC067750.1, AC067751.1, AC067817.1, AC067817.2, AC067930.1,
AC067960.1, AC068014.1, AC068025.1, AC068057.1, AC068189.1, AC068196.1, AC068205.1, AC068205.2, AC068234.3, AC068389.1, AC068389.2, AC068418.1, AC068473.5, AC068492.1, AC068580.1, AC068672.1, AC068724.1, AC068790.2, AC068790.3, AC068790.4, AC068790.6, AC068831.6, AC068987.2, AC069023.1, AC069079.1,
AC069148.1, AC069185.1, AC069209.1, AC069213.1, AC069234.1, AC069287.2, AC069366.2, AC072062.1, AC073046.1, AC073050.1, AC073257.1, AC073263.2, AC073283.2, AC073288.2, AC073314.1, AC073333.1, AC073389.1, AC073508.3, AC073525.1, AC073575.2, AC073610.2, AC073626.1, AC073641.1, AC073651.1, AC073655.1,
AC073657.1, AC073842.1, AC073842.2, AC073896.4, AC073957.1, AC074011.1, AC074031.1, AC074032.1, AC074044.1, AC074050.2, AC074099.1, AC074131.1, AC074135.1, AC074135.2, AC074194.1, AC074212.1, AC074286.1, AC074327.1, AC078795.3, AC078802.1, AC078842.1, AC078846.1, AC078883.2, AC078889.1, AC078909.1,
AC078929.1, AC079070.1, AC079075.1, AC079174.1, AC079305.1, AC079305.3, AC079313.2, AC079336.1, AC079336.4, AC079352.1, AC079414.3, AC079447.1, AC079600.3, AC079610.1, AC079766.1, AC079790.1, AC079793.1, AC079801.1, AC079834.2, AC079907.1, AC080013.5, AC080075.1, AC080078.1, AC083801.2, AC083841.3,
AC083843.2, AC083880.1, AC083900.1, AC084018.1, AC084018.2, AC084024.1, AC084082.1, AC084116.1, AC084211.1, AC084262.1, AC084346.1, AC084781.1, AC084809.1, AC084819.1, AC084871.1, AC084876.1, AC087045.2, AC087164.1, AC087190.2, AC087235.2, AC087239.1, AC087257.1, AC087276.2, AC087280.2, AC087289.1,
AC087289.2, AC087289.5, AC087292.1, AC087362.2, AC087392.5, AC087477.5, AC087500.2, AC087521.3, AC087623.1, AC087623.2, AC087627.1, AC087672.1, AC087752.3, AC087893.2, AC089999.1, AC089999.2, AC090115.1, AC090116.1, AC090155.1, AC090193.1, AC090360.1, AC090409.1, AC090527.3, AC090559.2, AC090587.2,
AC090589.2, AC090607.5, AC090617.1, AC090617.2, AC090630.1, AC090692.1, AC090739.1, AC090753.1, AC090791.1, AC090826.2, AC090844.2, AC090912.1, AC090922.1, AC090948.1, AC090948.2, AC090970.2, AC091045.1, AC091212.1, AC091271.1, AC091544.4, AC091544.7, AC091564.2, AC091729.2, AC091849.2, AC091965.1,
AC091979.2, AC092070.3, AC092117.1, AC092118.2, AC092119.3, AC092120.1, AC092139.1, AC092143.2, AC092155.1, AC092162.2, AC092171.4, AC092265.1, AC092295.1, AC092336.1, AC092422.1, AC092436.3, AC092468.1, AC092535.4, AC092611.2, AC092667.1, AC092675.2, AC092687.1, AC092720.1, AC092746.1, AC092747.4,
AC092756.1, AC092807.1, AC092807.3, AC092810.3, AC092920.1, AC092944.1, AC092953.2, AC093072.1, AC093117.1, AC093152.1, AC093157.2, AC093248.1, AC093249.2, AC093382.1, AC093424.1, AC093459.1, AC093496.1, AC093503.1, AC093523.1, AC093585.1, AC093620.1, AC093627.3, AC093677.2, AC093702.1, AC093732.1,
AC093732.2, AC093752.3, AC093904.1, AC095057.2, AC096536.2, AC096543.1, AC096577.1, AC096631.1, AC096677.2, AC096736.1, AC096736.2, AC096745.2, AC096772.1, AC096920.1, AC096947.1, AC096992.2, AC097358.2, AC097372.1, AC097451.1, AC097532.2, AC097639.1, AC097713.1, AC097716.1, AC097724.1, AC098484.2,
AC098614.1, AC098820.3, AC098828.2, AC098850.2, AC099066.1, AC099314.1, AC099343.2, AC099508.1, AC099509.2, AC099524.1, AC099541.1, AC099550.1, AC099681.2, AC099684.3, AC099753.1, AC099786.1, AC099788.1, AC100774.1, AC100778.3, AC100786.2, AC100788.1, AC100791.1, AC100791.2, AC100791.3, AC100793.2,
AC100797.1, AC100835.1, AC100872.2, AC103591.3, AC103702.1, AC103724.3, AC103726.1, AC103739.1, AC103740.2, AC103858.2, AC103952.1, AC103993.1, AC104116.1, AC104118.1, AC104123.1, AC104129.1, AC104184.1, AC104187.1, AC104316.2, AC104365.2, AC104365.3, AC104389.5, AC104458.1, AC104472.1, AC104506.1,
AC104532.2, AC104534.1, AC104564.2, AC104564.3, AC104564.4, AC104564.5, AC104623.1, AC104640.1, AC104662.2, AC104777.1, AC104794.5, AC104961.1, AC104964.3, AC104984.1, AC104985.1, AC104985.2, AC105105.2, AC105137.2, AC105177.1, AC105206.1, AC105219.2, AC105227.1, AC105345.1, AC105390.1, AC106028.2,
AC106028.3, AC106028.5, AC106037.2, AC106706.1, AC106712.1, AC106739.1, AC106789.1, AC106795.3, AC106820.4, AC106874.1, AC107074.1, AC107373.2, AC107905.1, AC107926.1, AC108025.1, AC108058.1, AC108134.2, AC108134.3, AC108136.1, AC108142.1, AC108449.1, AC108449.3, AC108462.1, AC108472.1, AC108482.1,
AC108488.1, AC108673.2, AC108704.1, AC108751.4, AC108752.1, AC108868.2, AC109309.1, AC109322.1, AC109347.2, AC109462.1, AC109479.3, AC110285.5, AC110288.1, AC110716.1, AC110760.1, AC110769.1, AC110769.2, AC111170.1, AC111182.1, AC112211.1, AC112220.2, AC112236.2, AC112503.1, AC112693.3, AC112721.2,
AC112907.1, AC112907.3, AC113189.1, AC113194.1, AC113391.2, AC113398.2, AC113608.2, AC114271.1, AC114321.1, AC114488.3, AC114489.1, AC114803.1, AC114808.1, AC114956.1, AC114956.3, AC115102.1, AC115618.2, AC115989.1, AC116021.1, AC116025.2, AC116036.2, AC116312.1, AC116348.1, AC116351.2, AC117383.1,
AC117386.2, AC117394.2, AC117465.1, AC117500.3, AC118553.1, AC118658.1, AC118754.2, AC118755.2, AC119424.1, AC120024.1, AC120053.1, AC120498.9, AC121338.1, AC121338.2, AC121757.1, AC121761.2, AC122129.2, AC122710.1, AC122719.2, AC123595.1, AC123595.2, AC123912.1, AC123912.4, AC124067.1, AC124067.2,
AC124067.4, AC124276.1, AC124290.2, AC124301.1, AC124784.1, AC125494.1, AC125603.3, AC125613.1, AC126696.1, AC126763.1, AC126773.6, AC127002.2, AC127029.2, AC127459.1, AC127496.3, AC127496.4, AC127496.5, AC127496.6, AC127522.1, AC127537.1, AC128687.2, AC128709.1, AC128709.3, AC129492.2, AC130343.2,
AC130895.1, AC131009.3, AC131210.1, AC131211.1, AC131212.1, AC131235.3, AC131254.2, AC131934.1, AC132217.1, AC132872.1, AC132872.2, AC132938.1, AC133539.1, AC133550.3, AC133552.5, AC133644.2, AC133919.1, AC134043.2, AC134312.1, AC134312.3, AC134312.6, AC134349.1, AC134682.1, AC134772.1, AC135048.3,
AC135050.4, AC135050.5, AC135166.1, AC135178.4, AC135371.1, AC135782.3, AC136285.2, AC136443.3, AC136475.4, AC136475.5, AC136475.7, AC136475.9, AC137579.1, AC137590.2, AC137834.2, AC137894.1, AC137936.1, AC138028.3, AC138207.1, AC138207.4, AC138360.1, AC138466.1, AC138512.1, AC138932.2, AC138932.5,
AC138956.2, AC139099.3, AC139149.1, AC139493.2, AC139530.1, AC139795.2, AC142472.1, AC144450.1, AC145207.1, AC145207.2, AC145207.7, AC145285.3, AC145285.6, AC145423.3, AC147067.1, AC147651.3, AC211433.2, AC211476.2, AC217774.2, AC233266.2, AC233280.1, AC233728.1, AC233992.3, AC239803.1, AC239868.3,
AC242426.2, AC242426.3, AC242842.1, AC243547.2, AC243571.2, AC243585.2, AC243773.1, AC243829.1, AC243960.1, AC243960.3, AC243965.2, AC244034.2, AC244452.3, AC244453.2, AC244517.9, AC245014.1, AC245014.3, AC245052.1, AC245128.3, AC245140.2, AC245519.1, AC245884.10, AC254629.1, AC254633.1, ACAA1,
ACAA2, ACACA, ACACB, ACAD10, ACAD11, ACAD8, ACAD9, ACADL, ACADM, ACADS, ACADSB, ACADVL, ACAN, ACAP1, ACAP2, ACAP3, ACAT1, ACAT2, ACBD3, ACBD4, ACBD5, ACBD7, ACCS, ACCSL, ACD,
ACE, ACE2, ACER2, ACER3, ACHE, ACIN1, ACKR1, ACKR2, ACKR3, ACLY, ACNATP, ACO1, ACO2, ACOT11, ACOT12, ACOT13, ACOT2, ACOT6, ACOT7, ACOT8, ACOT9, ACOX1, ACOX2, ACOX3, ACP1,
ACP2, ACP5, ACP6, ACP7, ACSBG1, ACSF2, ACSF3, ACSL1, ACSL3, ACSL4, ACSL5, ACSL6, ACSL6-AS1, ACSM3, ACSM5, ACSM6, ACSS1, ACSS2, ACSS3, ACTA1, ACTA2-AS1, ACTB, ACTC1, ACTG1, ACTG1P25,
ACTG2, ACTL10, ACTL6A, ACTL6B, ACTMAP, ACTN1, ACTN1-DT, ACTN2, ACTN3, ACTN4, ACTR10, ACTR1A, ACTR1B, ACTR2, ACTR3, ACTR3B, ACTR3C, ACTR5, ACTR6, ACTR8, ACVR1, ACVR1B, ACVR1C, ACVR2A, ACVR2B,
ACVR2B-AS1, ACVRL1, ACY1, ACY3, ACYP1, ACYP2, AD000671.3, ADA, ADAD2-AS1, ADAM10, ADAM11, ADAM12, ADAM15, ADAM17, ADAM19, ADAM22, ADAM23, ADAM28, ADAM29, ADAM32, ADAM33, ADAM7-AS2, ADAM8, ADAM9, ADAMTS1,
ADAMTS10, ADAMTS12, ADAMTS13, ADAMTS14, ADAMTS15, ADAMTS17, ADAMTS19, ADAMTS20, ADAMTS3, ADAMTS4, ADAMTS5, ADAMTS6, ADAMTS7P1, ADAMTS7P3, ADAMTS7P4, ADAMTS9, ADAMTS9-AS1, ADAMTSL1, ADAMTSL2, ADAMTSL3, ADAMTSL4, ADAMTSL5, ADAP1, ADAP2, ADAR,
ADARB1, ADARB2, ADAT1, ADAT2, ADAT3, ADCK1, ADCK2, ADCK5, ADCY1, ADCY3, ADCY4, ADCY5, ADCY6, ADCY6-DT, ADCY7, ADCY8, ADCY9, ADCYAP1R1, ADD1, ADD2, ADD3, ADD3-AS1, ADGB, ADGB-DT, ADGRA1,
ADGRA2, ADGRA3, ADGRA3P1, ADGRB1, ADGRB2, ADGRB3, ADGRD1, ADGRD2, ADGRE2, ADGRE3, ADGRE5, ADGRF3, ADGRF5, ADGRF5P1, ADGRG1, ADGRG2, ADGRG6, ADGRL1, ADGRL1-AS1, ADGRL2, ADGRL3, ADGRL4, ADGRV1, ADH5, ADHFE1,
ADI1, ADIPOR2, ADIRF, ADISSP, ADK, ADM, ADM5, ADNP, ADNP-AS1, ADNP2, ADO, ADORA1, ADORA2A, ADORA2A-AS1, ADPGK, ADPRH, ADPRHL1, ADPRM, ADPRS, ADRA1A, ADRA1B, ADRA1D, ADRA2A, ADRA2B, ADRA2C,
ADRB1, ADRM1, ADSL, ADSS1, ADSS2, ADTRP, AEBP1, AEBP2, AEN, AF001548.1, AF001550.1, AF106564.1, AF111167.1, AF111169.2, AF111169.3, AF129075.2, AF129408.1, AF131215.2, AF131215.4, AF131215.5, AF131215.6, AF131216.4, AF181450.1, AF213884.3, AF230666.2,
AFAP1, AFAP1L1, AFDN, AFF1, AFF2, AFF3, AFF4, AFF4-DT, AFG1L, AFG2A, AFG2B, AFG3L1P, AFG3L2, AFMID, AFP, AFTPH, AGA, AGAP1, AGAP1-IT1, AGAP11, AGAP2, AGAP2-AS1, AGAP3, AGBL2, AGBL3,
AGBL4, AGBL5, AGBL5-AS1, AGFG1, AGFG2, AGGF1, AGGF1P6, AGK, AGK-DT, AGL, AGMO, AGO1, AGO2, AGO3, AGO4, AGPAT1, AGPAT2, AGPAT3, AGPAT4, AGPAT4-IT1, AGPAT5, AGPS, AGPS-DT, AGRN, AGT,
AGTPBP1, AGTR1, AGTRAP, AGXT, AHCTF1, AHCY, AHCYL1, AHCYL2, AHDC1, AHI1, AHI1-DT, AHNAK, AHNAK2, AHR, AHRR, AHSA1, AHSA2P, AIDA, AIDAP2, AIF1L, AIFM1, AIFM2, AIFM3, AIG1, AIG1P1,
AIMP1, AIMP2, AIP, AIPL1, AIRE, AIRIM, AJ003147.1, AJ003147.2, AJ009632.2, AJ011931.1, AJM1, AJUBA, AK1, AK2, AK3, AK4, AK5, AK6, AK7, AK8, AK9, AKAIN1, AKAP1, AKAP1-DT, AKAP10,
AKAP11, AKAP12, AKAP13, AKAP14, AKAP17A, AKAP19, AKAP2, AKAP3, AKAP5, AKAP6, AKAP7, AKAP8, AKAP8L, AKAP8P1, AKAP9, AKIP1, AKIRIN1, AKIRIN2, AKNA, AKNAD1, AKR1A1, AKR1B1, AKR1B15, AKR1C3, AKR1D1,
AKR1E2, AKR7A2, AKR7L, AKT1, AKT1S1, AKT2, AKT3, AKTIP, AL008635.1, AL008718.2, AL008721.2, AL008726.1, AL009050.1, AL009181.1, AL020996.1, AL020996.3, AL020997.2, AL021393.1, AL021408.1, AL021578.1, AL021707.3, AL021707.5, AL021878.2, AL021920.1, AL022157.1,
AL022313.2, AL022315.1, AL022323.2, AL022323.3, AL022328.1, AL022724.2, AL023803.3, AL023806.1, AL023806.2, AL023881.1, AL024474.2, AL031118.1, AL031186.1, AL031432.3, AL031665.2, AL031668.1, AL031674.1, AL031710.2, AL031717.1, AL031768.1, AL031773.1, AL031848.1, AL031848.2, AL033379.1, AL033384.2,
AL033528.2, AL034374.1, AL034428.1, AL034548.1, AL035078.3, AL035250.1, AL035404.2, AL035420.3, AL035425.2, AL035427.1, AL035658.1, AL035691.1, AL035701.1, AL049536.1, AL049539.1, AL049541.1, AL049569.1, AL049597.2, AL049612.1, AL049648.1, AL049651.2, AL049780.2, AL049796.1, AL049812.2, AL049829.2,
AL049840.3, AL049840.5, AL050338.1, AL050403.2, AL078605.1, AL080276.2, AL096869.3, AL109614.1, AL109811.4, AL109945.1, AL109976.1, AL110503.1, AL117332.1, AL117335.1, AL117336.1, AL117378.2, AL117379.1, AL118522.1, AL118558.3, AL121578.3, AL121580.1, AL121672.3, AL121748.1, AL121761.1, AL121772.2,
AL121781.1, AL121890.2, AL121892.1, AL121894.2, AL121906.1, AL121944.1, AL121985.1, AL121999.1, AL122035.2, AL122125.1, AL132655.3, AL132656.3, AL132711.1, AL132712.1, AL132801.1, AL132857.1, AL133243.2, AL133268.2, AL133297.1, AL133304.2, AL133304.3, AL133343.1, AL133346.1, AL133396.2, AL133410.1,
AL133419.1, AL133481.3, AL133520.1, AL133551.1, AL135746.1, AL135818.2, AL135905.1, AL135910.1, AL135936.1, AL135960.1, AL136090.1, AL136099.1, AL136115.1, AL136131.2, AL136131.3, AL136146.2, AL136172.1, AL136181.1, AL136298.1, AL136301.1, AL136309.4, AL136359.1, AL136360.2, AL136361.1, AL136376.1,
AL136982.7, AL136984.1, AL137009.1, AL137024.1, AL137027.1, AL137060.3, AL137779.1, AL137796.1, AL137798.1, AL137802.2, AL137856.1, AL138686.1, AL138690.1, AL138762.1, AL138767.1, AL138808.1, AL138812.1, AL138831.1, AL138831.2, AL138885.2, AL138895.1, AL138899.1, AL138962.1, AL138963.1, AL138966.2,
AL138995.1, AL139035.1, AL139099.4, AL139124.1, AL139161.1, AL139193.1, AL139240.1, AL139246.4, AL139246.5, AL139280.1, AL139286.2, AL139288.1, AL139317.1, AL139317.3, AL139350.1, AL139383.1, AL139384.2, AL139407.1, AL139412.1, AL139420.2, AL139424.1, AL157392.3, AL157392.4, AL157392.5, AL157400.3,
AL157400.5, AL157414.1, AL157786.1, AL157813.1, AL157904.1, AL157937.1, AL157944.1, AL158071.5, AL158147.1, AL158151.3, AL158152.2, AL158163.1, AL158163.2, AL158207.2, AL158211.3, AL158817.1, AL158835.2, AL158847.1, AL160004.1, AL160035.1, AL160262.1, AL160291.1, AL160313.1, AL160408.2, AL160408.4,
AL160411.1, AL161421.1, AL161638.2, AL161645.1, AL161668.1, AL161669.1, AL161669.3, AL161716.1, AL161729.1, AL161734.1, AL161772.1, AL161785.2, AL161785.3, AL161896.1, AL161937.1, AL161938.1, AL162151.1, AL162171.1, AL162231.2, AL162258.2, AL162274.1, AL162311.3, AL162386.2, AL162391.1, AL162400.1,
AL162408.1, AL162412.1, AL162426.1, AL162430.2, AL162431.1, AL162591.2, AL162595.2, AL162713.1, AL162726.1, AL163953.1, AL163974.1, AL352984.1, AL353052.2, AL353622.2, AL353699.1, AL353708.1, AL353708.3, AL353732.1, AL353747.2, AL353771.1, AL353796.1, AL353801.3, AL353803.2, AL353803.4, AL353803.5,
AL353811.1, AL354811.1, AL354892.1, AL354919.2, AL354977.2, AL354984.2, AL355001.2, AL355073.1, AL355095.1, AL355297.2, AL355297.3, AL355303.1, AL355376.1, AL355472.2, AL355482.1, AL355483.1, AL355490.2, AL355497.2, AL355581.1, AL356019.1, AL356124.2, AL356133.2, AL356310.1, AL356441.1, AL356481.3,
AL356488.2, AL356652.1, AL356753.1, AL356859.1, AL357033.1, AL357033.3, AL357054.4, AL357078.1, AL357127.1, AL357140.2, AL357314.1, AL357514.1, AL357518.1, AL357673.2, AL358115.1, AL358332.1, AL358472.4, AL358473.1, AL358781.1, AL358790.1, AL358933.1, AL358937.1, AL359182.1, AL359258.2, AL359317.1,
AL359382.1, AL359397.1, AL359532.1, AL359636.2, AL359706.1, AL359710.1, AL359711.2, AL359764.1, AL359878.1, AL359880.1, AL359915.1, AL360012.1, AL360169.1, AL360182.2, AL360268.1, AL360270.3, AL365181.1, AL365205.3, AL365295.1, AL365356.3, AL365356.4, AL365436.2, AL390254.1, AL390718.1, AL390763.1,
AL390774.2, AL390816.2, AL390866.1, AL390961.1, AL391069.3, AL391095.3, AL391262.1, AL391422.3, AL391863.2, AL392046.1, AL392089.1, AL392172.1, AL442128.2, AL445123.1, AL445218.1, AL445237.1, AL445307.1, AL445309.1, AL445490.1, AL445623.1, AL445645.1, AL445685.1, AL449266.1, AL449423.1, AL450003.1,
AL450270.1, AL450306.1, AL450344.3, AL450469.1, AL451007.2, AL451042.1, AL451069.2, AL451085.1, AL499627.1, AL512366.1, AL512380.2, AL512444.1, AL512506.1, AL512598.1, AL512604.3, AL513164.1, AL513190.1, AL513211.1, AL513314.1, AL513314.2, AL513320.1, AL513327.1, AL513327.3, AL583722.1, AL583722.2,
AL583722.3, AL589739.1, AL589843.1, AL589923.1, AL590133.1, AL590302.1, AL590483.2, AL590666.3, AL590705.1, AL590714.1, AL590787.1, AL590867.1, AL591167.1, AL591222.1, AL591686.1, AL591721.1, AL591845.1, AL591848.3, AL592071.1, AL592146.1, AL592164.1, AL592166.1, AL592295.4, AL592301.1, AL592435.2,
AL592466.1, AL592494.1, AL592494.2, AL596087.3, AL596094.1, AL596244.1, AL603840.1, AL604028.1, AL606468.1, AL606491.1, AL606519.1, AL606537.1, AL606834.2, AL627171.1, AL627230.4, AL645608.1, AL645608.8, AL645924.1, AL645939.4, AL645941.1, AL645941.3, AL662791.1, AL662844.4, AL663074.1, AL669970.2,
AL683887.1, AL691403.2, AL691420.1, AL691482.3, AL731577.1, AL731577.2, AL732314.6, AL807752.2, AL807761.3, AL928654.2, ALAD, ALAS1, ALCAM, ALDH16A1, ALDH18A1, ALDH1A2, ALDH1A3-AS1, ALDH1B1, ALDH1L1, ALDH1L2, ALDH2, ALDH3A1, ALDH3A2, ALDH3B1, ALDH3B2,
ALDH4A1, ALDH5A1, ALDH6A1, ALDH7A1, ALDH9A1, ALDOA, ALDOC, ALG1, ALG10, ALG10B, ALG11, ALG12, ALG13, ALG14, ALG1L10P, ALG1L1P, ALG1L2, ALG1L9P, ALG2, ALG3, ALG5, ALG6, ALG8, ALG9, ALK,
ALKAL2, ALKBH2, ALKBH3, ALKBH3-AS1, ALKBH4, ALKBH5, ALKBH6, ALKBH7, ALKBH8, ALLC, ALMS1, ALOX12B, ALOX15, ALOX5, ALOXE3, ALPK1, ALPK2, ALPK3, ALPL, ALS2, ALS2CL, ALX3, ALX4, ALYREF, AMACR,
AMANZI, AMBRA1, AMD1, AMDHD1, AMDHD2, AMER1, AMER3, AMFR, AMH, AMIGO1, AMIGO2, AMMECR1, AMMECR1L, AMN, AMN1, AMN1-AS1, AMOT, AMOTL1, AMOTL2, AMPD1, AMPD2, AMPD3, AMPH, AMT, AMY2B,
AMZ1, AMZ2, AMZ2P1, ANAPC1, ANAPC10, ANAPC11, ANAPC13, ANAPC15, ANAPC16, ANAPC2, ANAPC4, ANAPC5, ANAPC7, ANG, ANGEL1, ANGEL2, ANGPT1, ANGPT4, ANGPTL1, ANGPTL2, ANGPTL4, ANGPTL6, ANK1, ANK2, ANK3,
ANKAR, ANKDD1A, ANKDD1B, ANKEF1, ANKFN1, ANKFY1, ANKH, ANKHD1, ANKHD1-DT, ANKHD1-EIF4EBP3, ANKIB1, ANKLE1, ANKLE2, ANKMY1, ANKMY2, ANKRA2, ANKRD1, ANKRD10, ANKRD11, ANKRD11-AS2, ANKRD11-DT, ANKRD12, ANKRD13A, ANKRD13B, ANKRD13C,
ANKRD13C-DT, ANKRD13D, ANKRD16, ANKRD17, ANKRD17-DT, ANKRD18B, ANKRD19P, ANKRD2, ANKRD20A1, ANKRD20A11P, ANKRD20A18P, ANKRD20A3P, ANKRD20A5P, ANKRD22, ANKRD23, ANKRD24, ANKRD26, ANKRD26P4, ANKRD27, ANKRD28, ANKRD29, ANKRD31, ANKRD33B, ANKRD33BP1, ANKRD34A,
ANKRD34C-AS1, ANKRD35, ANKRD36, ANKRD36B, ANKRD36BP2, ANKRD36C, ANKRD37, ANKRD39, ANKRD40, ANKRD42, ANKRD42-DT, ANKRD44, ANKRD44-IT1, ANKRD45, ANKRD46, ANKRD49, ANKRD50, ANKRD52, ANKRD53, ANKRD54, ANKRD55-AS1, ANKRD6, ANKRD60, ANKRD65, ANKRD7,
ANKRD9, ANKS1A, ANKS1B, ANKS3, ANKS4B, ANKS6, ANKUB1, ANKZF1, ANLN, ANO1, ANO10, ANO2, ANO3, ANO4, ANO6, ANO7, ANO8, ANO9, ANP32A, ANP32B, ANP32E, ANPEP, ANTKMT, ANTXR1, ANTXR2
